# Colon HCT-15 BTO:0002201 HCT15 NCI60

Organism: Homo sapiens
Source: Enrichr library ProteomicsDB 2020
Set type: proteins with high abundance in a cell line or tissue by mass spectrometry
Resource: https://www.proteomicsdb.org/

Genes (185):
SMAD5, MMADHC, TRERF1, HAUS2, AJUBA, TBX3, DDX39B, SIX5, INTS15, CCT5, ARHGEF16, RAD51AP1, RPS27A, TNRC6C, CASZ1, UBE2N, PUS7L, ARHGEF35, RPL15, GCHFR, SRSF8, ITGB8, DHFR, ADAT1, EIF2AK1,
TTC21B, NDEL1, CSPP1, DUT, DCTPP1, PSMB6, PLXNA2, FAAP100, NUDT15, ICA1, RBM47, STAP2, MAML1, FBXO9, PRTFDC1, PTMA, CEP78, STYXL2, CCT2, EIF4H, POLI, PRPF18, VHL, CDO1, EIF3H,
ZBTB2, APBB2, SACK1G, RPL10, TOM1L1, GTF2H5, GTF2IRD1, POMP, HNRNPLL, CDK5RAP2, EPC1, CEP76, AMOTL2, UBE2B, RHPN2, TBP, USP40, APOBEC3B, DCAF5, PHF21A, BCOR, LMTK2, SREBF2, KLC3, LATS1,
SENP6, RPS4X, SHMT1, TPCN1, GSTM3, PCGF5, SETD5, CNBP, PHF12, RPL5, SMAD1, ASF1B, YBX1, PKP2, EIF4A2, RPS29, G3BP2, PBK, KNSTRN, HNRNPC, KBTBD2, SHROOM3, PIBF1, HNRNPA1, KDM6A,
RRM2, ANAPC16, RPL18, SAPCD2, MKRN1, RNF7, MSI2, SSRP1, U2AF2, RPAP2, TPT1, PCGF3, TYW5, PCGF6, HCFC2, EVI5, STK25, RASSF7, MANSC1, MYO5A, NUCLEOLIN, RPL27, POLL, HLCS, SIK2,
RGL2, ALDH1L1, SRRM2, POLR2I, TAF10, TNRC18, FBXO11, WDR73, RPS8, RPS7, LRRC42, ZNF511, KHK, CENPM, AHDC1, POLR1H, TAF5L, ARF4, NCAPH2, SKA1, NFAT5, LDHB, STARD13, MED7, MZT1,
CWC25, IFT20, CLSPN, USP33, ACTR6, RPL36, FBXO28, CEP43, FAT1, RPL32, TBC1D4, BARD1, AEBP2, YAF2, CRIPT, RPL4, E2F3, LARP6, SNX14, PTGES3, PRSS23, NOL3, HNRNPA3, LYST, FCER1G,
WDFY3, SRSF3, FABP5, DYNC2I2, ARHGAP39, LRRK1, ANAPC13, MYO5C, PPA1, REST
